# Sst+ GABAergic Neuron CL0000617

Organism: Homo sapiens
Source: Enrichr library Azimuth Cell Types 2021
Set type: marker genes of a cell type
Resource: https://azimuth.hubmapconsortium.org/

Genes (10):
SOX6 GRID2 TRHDE ST6GALNAC5 RALYL SLC8A1 SST COL25A1 GRIK1 NXPH1
